Set: Small Dorsal Root Ganglion MP:0000964
Species: Mus musculus
Database: Enrichr library MGI Mammalian Phenotype Level 4 2024
Set type: genes associated with a phenotype
Resource: http://www.informatics.jax.org/

Genes (21):
Fkbp8, Dst, Ntrk1, Bdnf, Pou4f1, Cited2, Ntf3, Shc2, Vcl, Ntrk2, Zfp106, Runx3, Gdnf, Rpgrip1l, Nmnat2, Nrg1, Prdm12, Mycn, Sox10, Erbb3, Rb1
